Organism: Mus musculus
Source: Rat Genome Database disease ontology annotations (part 2 of 2)
Evidence codes: HEP high-throughput expression pattern; IAGP association of genotype and phenotype; IEP expression pattern; ISO sequence orthology

Genes annotated directly, continued:
- Il2rg (interleukin 2 receptor, gamma chain): severity, ISO PMID:32297828
- Il4: severity, ISO PMID:31986264
- Il4ra: ISO PMID:32407669
- Il5ra: ISO PMID:32228226; ISO PMID:32407669
- Il6: ISO from CTD PMID:32026671; ISO PMID:32416070; ISO PMID:32696007 | disease progression, ISO PMID:32345579; ISO PMID:32407836 | severity, ISO PMID:31986264; ISO PMID:32125452; ISO PMID:32164089; 7 more
- Il7: ISO from CTD PMID:31986264 | severity, ISO PMID:31986264
- Il7r: ISO PMID:32228226
- Il9: severity, ISO PMID:31986264
- Inka1: ISO PMID:32228226
- Irf2: ISO PMID:32407669
- Irf4: ISO PMID:32377375
- Irf5: ISO PMID:32228226
- Irf7: ISO PMID:32407669
- Isg15: ISO PMID:32407669
- Itga1: ISO PMID:32228226
- Itga7: ISO PMID:32228226
- Itgb8: ISO PMID:32228226
- Itm2a: ISO PMID:32228226
- Itsn1 (intersectin 1 (SH3 domain protein 1A)): ISO PMID:32228226
- Jak2: ISO PMID:32228226
- Jchain: ISO PMID:32228226
- Jph4 (junctophilin 4): ISO PMID:32228226
- Jun: ISO PMID:32377375
- Kank3 (KN motif and ankyrin repeat domains 3): ISO PMID:32228226
- Kcne1: ISO PMID:32228226
- Kcnk13: ISO PMID:32228226
- Kcnma1: ISO PMID:32228226
- Kcnq1: ISO PMID:32228226
- Kctd3: ISO PMID:32228226
- Kif11: ISO PMID:32228226
- Kif14: ISO PMID:32228226
- Kif15: ISO PMID:32228226
- Kif18b (kinesin family member 18B): ISO PMID:32228226
- Kif20a: ISO PMID:32228226
- Kif21a: ISO PMID:32228226
- Kif23: ISO PMID:32228226
- Kif2c: ISO PMID:32228226
- Kif3a: ISO PMID:32228226
- Kif4: ISO PMID:32228226
- Kifc1: ISO PMID:32228226
- Klf2: ISO PMID:32228226
- Klf4: ISO PMID:32377375
- Klf6: ISO PMID:32407669
- Klrb1a: ISO PMID:32228226
- Klrg1: ISO PMID:32228226
- Knl1: ISO PMID:32228226
- Knstrn: ISO PMID:32228226
- Kptn: ISO PMID:32228226
- Ky: ISO PMID:32228226
- Lair1: ISO PMID:32228226
- Lama2: ISO PMID:32228226
- Lamc1: ISO PMID:32228226
- Lap3: ISO PMID:32228226
- Lcn2 (lipocalin 2): ISO PMID:32696007
- Ldha: ISO PMID:32228226
- Ldlr: ISO PMID:32228226
- Lgals1: ISO PMID:32228226
- Lgals3: ISO PMID:32228226 | severity, ISO PMID:35115644
- Lgr6: ISO PMID:32228226
- Lhfpl2: ISO PMID:32228226
- Lim2: ISO PMID:32228226
- Lipa: ISO PMID:32228226
- Llgl2: ISO PMID:32228226
- Lmnb1: ISO PMID:32228226
- Lmo2 (LIM domain only 2): ISO PMID:32228226
- Lncpint: ISO PMID:32228226
- Lpl: ISO PMID:32228226
- Lrfn3: ISO PMID:32228226
- Lrrc43: ISO PMID:32228226
- Lta4h: ISO PMID:32228226
- Ltap1: ISO PMID:32228226
- Ltbp4: ISO PMID:32228226
- Lyn: ISO PMID:32407669
- Lysmd2: ISO PMID:32407669
- Lztfl1: ISO from CTD PMID:32558485
- Macc1: ISO PMID:32228226
- Macir: ISO PMID:32228226
- Mafb: ISO PMID:32228226
- Mafg: ISO PMID:32228226
- Magee1: ISO PMID:32228226
- Malat1: ISO PMID:32228226
- Maoa: ISO PMID:32228226
- Map3k6: ISO PMID:32228226
- Mapk6: ISO PMID:32228226
- Marchf1: ISO PMID:32228226
- Marco: ISO PMID:32228226
- Marveld1: ISO PMID:32228226
- Matcap1: ISO PMID:32228226
- Matk: ISO PMID:32228226
- Mb: severity, ISO PMID:32125452; ISO PMID:32406594
- Mcemp1: ISO PMID:32228226
- Mcl1: ISO PMID:32377375
- Mcm10: ISO PMID:32228226
- Mcm2: ISO PMID:32228226
- Me1: ISO PMID:32228226
- Mertk: ISO PMID:32228226
- Mettl9: ISO PMID:32228226
- Mgat1: ISO PMID:32228226
- Mgat4a: ISO PMID:32228226
- Mgme1: ISO PMID:32228226
- Mgst1: ISO PMID:32228226
- Mib2: ISO PMID:32228226
- Micu1: ISO PMID:32228226
- Milr1 (mast cell immunoglobulin like receptor 1): ISO PMID:32228226
- Mki67: ISO PMID:32228226
- Mlf1 (myeloid leukemia factor 1): ISO PMID:32228226
- Mme: ISO PMID:32228226
- Mmp19: ISO PMID:32228226
- Mmp1a: ISO PMID:32696007
- Mmp1b: ISO PMID:32696007
- Mmp2: ISO PMID:32696007
- Mmp23: ISO PMID:32228226
- Mmp8: ISO PMID:32696007
- Mpdu1: ISO PMID:32228226
- Mpnd: ISO PMID:32228226
- Mrc1: ISO PMID:32228226
- Mrpl12: ISO PMID:32228226
- Mrpl15 (mitochondrial ribosomal protein L15): ISO PMID:32228226
- Mrpl37: ISO PMID:32228226
- Mrpl51: ISO PMID:32228226
- Ms4a2: ISO PMID:32228226
- Ms4a4a: ISO PMID:32228226
- Msc: ISO PMID:32228226
- Msr1: ISO PMID:32228226
- mt-Nd6: ISO PMID:32228226
- Mt1: ISO PMID:32377375
- Mt2: ISO PMID:32377375
- Mtch2: ISO PMID:32228226
- Mterf2: ISO PMID:32228226
- Mthfd2: ISO PMID:32228226
- Muc1: ISO from CTD PMID:35255492
- Mybl1: ISO PMID:32228226
- Mybl2: ISO PMID:32228226
- Myc: ISO PMID:32377375
- Mydgf: ISO PMID:32228226
- Myh11: ISO PMID:32228226
- Myo1e: ISO PMID:32228226
- Myo6: ISO PMID:32228226
- Myo7a: ISO PMID:32228226
- Myof: ISO PMID:32228226
- Mzb1: ISO PMID:32228226
- Naga: ISO PMID:32228226
- Naip2: ISO PMID:32228226
- Nampt: ISO PMID:32377375; ISO PMID:32407669
- Nap1l2: ISO PMID:32228226
- Nbn: ISO PMID:32407669
- Ncald: ISO PMID:32228226
- Ncapg: ISO PMID:32228226
- Ncaph: ISO PMID:32228226
- Ncr3-ps: ISO PMID:32228226
- Ndufaf1: ISO PMID:32228226
- Ndufaf3: ISO PMID:32228226
- Ndufb5: ISO PMID:32228226
- Ndufs4: ISO PMID:32228226
- Ndufs7: ISO PMID:32228226
- Nectin2: ISO PMID:32228226
- Nefl: ISO PMID:33743046 | severity, ISO PMID:32546655; ISO PMID:33369818; ISO PMID:33377539
- Nek2: ISO PMID:32228226
- Neo1: ISO PMID:32228226
- Net1: ISO PMID:32228226
- Neto2: ISO PMID:32228226
- Nfkbia (nuclear factor of kappa light polypeptide gene enhancer in B cells inhibitor, alpha): ISO PMID:32377375
- Niban2: ISO PMID:32228226
- Ninj1: ISO PMID:32407669
- Nkiras2: ISO PMID:32228226
- Nln: ISO PMID:32228226
- Nme1: ISO PMID:32228226
- Nme7: ISO PMID:32407669
- Nmi: ISO PMID:32407669
- Nog: ISO PMID:32228226
- Nol3: ISO PMID:32228226
- Nppb: disease progression, ISO PMID:32293449; ISO PMID:32345579 | severity, ISO PMID:32302954; ISO PMID:32406594; ISO PMID:32427582; 1 more
- Nrep: ISO PMID:32228226
- Nrg1: ISO PMID:32228226
- Nrip1: ISO PMID:32228226
- Nrp1 (neuropilin 1): ISO PMID:33082293; ISO PMID:34081912
- Nt5dc2: ISO PMID:32228226
- Ntrk1: ISO PMID:32228226
- Ntsr1: ISO PMID:32228226
- Nuak1: ISO PMID:32228226
- Nudt16 (nudix hydrolase 16): ISO PMID:32228226
- Nuf2: ISO PMID:32228226
- Oas1g: ISO from ClinVar; ISO from CTD PMID:35835913
- Ocrl: ISO PMID:32228226
- Olah: ISO PMID:32228226
- Olfml2a: ISO PMID:32228226
- Oplah: ISO PMID:32228226
- Opn3: ISO PMID:32228226
- Optn: ISO PMID:32407669
- Orc1: ISO PMID:32228226
- Osm: ISO PMID:32407669
- Osmr: ISO PMID:32407669
- Ostc: ISO PMID:32228226
- Otof: ISO PMID:32228226
- P2rx4: ISO PMID:32228226
- P2ry14 (purinergic receptor P2Y, G-protein coupled, 14): ISO PMID:32407669
- Pabpc1: ISO PMID:32377375
- Padi2: ISO PMID:32228226
- Pals2: ISO PMID:32228226
- Papss1: ISO PMID:32228226
- Paqr4: ISO PMID:32228226
- Pax8: ISO PMID:32228226
- Pbxip1: ISO PMID:32228226
- Pcbp1 (poly(rC) binding protein 1): ISO PMID:32377375
- Pcgf5: ISO PMID:32407669
- Pck2: ISO PMID:32228226
- Pdgfb: severity, ISO PMID:31986264
- Pdgfc: ISO PMID:32228226
- Pdgfd (platelet-derived growth factor, D polypeptide): ISO PMID:32228226
- Pdia5: ISO PMID:32228226
- Pdss1 (prenyl (solanesyl) diphosphate synthase, subunit 1): ISO PMID:32228226
- Pdzd4: ISO PMID:32228226
- Per3: ISO PMID:32228226
- Pgd: ISO PMID:32228226
- Pgm2: ISO PMID:32228226
- Phactr1: ISO PMID:32377375
- Phactr2: ISO PMID:32407669
- Phactr4: ISO PMID:32407669
- Pheta2: ISO PMID:32228226
- Phlda2: ISO PMID:32377375
- Pim1: ISO PMID:32377375
- Pkm: ISO PMID:32228226
- Pkmyt1: ISO PMID:32228226
- Pla2g15: ISO PMID:32228226
- Plbd1: ISO PMID:32228226
- Pld3: ISO PMID:32228226
- Plekha1: ISO PMID:32228226
- Plekhn1: ISO PMID:32228226
- Plg: treatment, ISO PMID:32275753
- Plk1: ISO PMID:32228226
- Plk3: ISO PMID:32377375
- Plp2 (proteolipid protein 2): ISO PMID:32228226
- Plscr1: ISO from CTD PMID:35255492
- Pmaip1: ISO PMID:32377375; ISO PMID:32407669
- Pnp2: ISO PMID:32228226
- Pnrc1: ISO PMID:32377375
- Polq: ISO PMID:32228226
- Pomp: ISO PMID:32228226
- Pparg: ISO PMID:32228226
- Ppargc1b: ISO PMID:32228226
- Ppbp: ISO PMID:32377375
- Ppdpf: ISO PMID:32377375
- Ppif: ISO PMID:32377375
- Ppp1r15b: ISO PMID:32377375
- Ppt1: ISO PMID:32228226
- Prdm1: ISO PMID:32228226
- Prdm8: ISO PMID:32228226
- Prdx1: ISO PMID:32228226
- Prdx3: ISO PMID:32228226
- Prelid1: ISO PMID:32228226
- Prr11: ISO PMID:32228226
- Prrt4: ISO PMID:32228226
- Prss23: ISO PMID:32228226
- Prss30: ISO PMID:32228226
- Prss57: ISO PMID:32228226
- Psen2: ISO PMID:32228226
- Psmb2: ISO PMID:32228226
- Psmb7 (proteasome (prosome, macropain) subunit, beta type 7): ISO PMID:32228226
- Psmb8: ISO PMID:32407669
- Ptch1: ISO PMID:32228226
- Ptgdr: ISO PMID:32228226
- Ptgdr2: ISO PMID:32228226
- Ptgfrn: ISO PMID:32228226
- Ptgs2: ISO PMID:32228226
- Ptpro: ISO PMID:32228226
- Ptprs: ISO PMID:32228226
- Pycr1: ISO PMID:32228226
- Rab11fip5: ISO PMID:32228226
- Rab13: ISO PMID:32228226
- Rab20: ISO PMID:32228226
- Raph1: ISO PMID:32228226
- Rasgef1b: ISO PMID:32228226
- Rbbp8: ISO PMID:32228226
- Renbp (renin binding protein): ISO PMID:32228226
- Reno1: ISO PMID:32228226
- Retn: ISO PMID:32696007
- Rgs1: ISO PMID:32407669
- Rgs16: ISO PMID:32228226
- Rhebl1: ISO PMID:32228226
- Rhob: ISO PMID:32377375
- Rhobtb3: ISO PMID:32228226
- Rmi1: ISO PMID:32228226
- Rnase1: ISO PMID:32228226
- Rnase2a: ISO PMID:32228226
- Rnf138: ISO PMID:32407669
- Rnf19b: ISO PMID:32407669
- Rogdi: ISO PMID:32228226
- Rph3a: ISO PMID:32228226
- Rps6ka5: ISO PMID:32228226
- Rras: ISO PMID:32228226
- Rrm2: ISO PMID:32228226
- Rsad2: ISO PMID:32407669
- Rsbn1l: ISO PMID:32407669
- Runx3 (runt related transcription factor 3): ISO PMID:32228226
- S100a11: ISO PMID:32377375
- S1pr1: ISO PMID:32377375
- S1pr5: ISO PMID:32228226
- Samsn1: ISO PMID:32407669
- Sap30: ISO PMID:32228226
- Sapcd2: ISO PMID:32228226
- Sat1: ISO PMID:32377375; ISO PMID:32407669
- Scarb2: ISO PMID:32228226
- Scd2: ISO PMID:32228226
- Scimp: ISO PMID:32228226
- Scpep1: ISO PMID:32228226
- Sdc1: ISO PMID:32228226
- Sdc4: ISO PMID:32228226
- Sdhd: ISO PMID:32228226
- Sec11a: ISO PMID:32228226
- Sec23b: ISO PMID:32228226
- Sele: ISO from CTD PMID:35255492 | severity, ISO PMID:32458111
- Sell: ISO PMID:32407669
- Selplg: ISO PMID:32377375
- Sema4c: ISO PMID:32228226
- Sema6b (sema domain, transmembrane domain (TM), and cytoplasmic domain, (semaphorin) 6B): ISO PMID:32228226
- Septin10: ISO PMID:32228226
- Serpinb10: ISO PMID:32228226
- Serpinf2: severity, ISO PMID:32747830
- Serping1: severity, ISO PMID:32747830
- Sgcd: ISO PMID:32228226
- Sgk1 (serum/glucocorticoid regulated kinase 1): ISO PMID:32377375
- Sh2d1b1 (SH2 domain containing 1B1): HEP PMID:32228226
- Sh2d2a: ISO PMID:32228226
- Sh2d4a: ISO PMID:32228226
- Sh3pxd2b: ISO PMID:32228226
- Shcbp1: ISO PMID:32228226
- Shmt1: ISO PMID:32228226
- Shroom1: ISO PMID:32228226
- Sigirr: ISO PMID:32228226
- Siglecg: ISO PMID:32228226
- Sil1: ISO PMID:32228226
- Sirpd: ISO PMID:32228226
- Ska1: ISO PMID:32228226
- Slamf7: ISO PMID:32407669
- Slc16a1: ISO PMID:32228226
- Slc16a8: ISO PMID:32228226
- Slc1a3: ISO PMID:32228226
- Slc1a5: ISO PMID:32228226
- Slc1a7: ISO PMID:32228226
- Slc22a16: ISO PMID:32228226
- Slc25a29: ISO PMID:32228226
- Slc30a4: ISO PMID:32228226
- Slc35a5: ISO PMID:32228226
- Slc38a7: ISO PMID:32228226
- Slc39a11: ISO PMID:32228226
- Slc43a3: ISO PMID:32228226
- Slc45a3: ISO PMID:32228226
- Slc4a4: ISO PMID:32228226
- Slco4a1: ISO PMID:32228226
- SLFN11: ISO PMID:32228226
- Slitrk4: ISO PMID:32228226
- Smad1: ISO PMID:32228226
- Smarcd3: ISO PMID:32228226
- Smchd1: ISO PMID:32407669
- Smtn: ISO PMID:32228226
- Snapin: ISO PMID:32228226
- Snora73b: ISO PMID:32228226
- Snora75: ISO PMID:32228226
- Snx10: ISO PMID:32407669
- Snx3: ISO PMID:32228226
- Snx32: ISO PMID:32228226
- Snx8: ISO PMID:32228226
- Sort1: ISO PMID:32228226
- Sowahd: ISO PMID:32228226
- Sox13: ISO PMID:32228226
- Spag5: ISO PMID:32228226
- Spats2l: ISO PMID:32228226
- Spon1: ISO PMID:32228226
- Spr: ISO PMID:32228226
- Spry2: ISO PMID:32228226
- Sptlc2: ISO PMID:32228226
- Sqor: ISO PMID:32228226
- Srd5a1: ISO PMID:32228226
- Srgap1: ISO PMID:32228226
- Ssb: ISO PMID:32407669
- St14: ISO PMID:32228226
- St8sia6: ISO PMID:32228226
- Stac3: ISO PMID:32228226
- Stard13: ISO PMID:32228226
- Stat1: ISO PMID:32407669
- Steap3: ISO PMID:32228226
- Stil: ISO PMID:32228226
- Sts: ISO PMID:32228226
- Stt3a: ISO PMID:32228226
- Syn2: ISO PMID:32228226
- Sytl2 (synaptotagmin-like 2): ISO PMID:32228226
- Tagap: ISO PMID:32377375
- Tank: ISO PMID:32407669
- Tbc1d2: ISO PMID:32228226
- Tbl2: ISO PMID:32228226
- Tcl1: ISO PMID:32377375
- Tcn2: ISO PMID:32228226
- Tdrd9: ISO PMID:32228226
- Tert (telomerase reverse transcriptase): ISO from ClinVar PMID:28492532
- Tex2: ISO PMID:32228226
- Tfdp2: ISO PMID:32228226
- Tgfbr3: ISO PMID:32228226
- Thbs1: ISO PMID:32696007
- Ticrr: ISO PMID:32228226
- Timm8b: ISO PMID:32228226
- Timp1: ISO PMID:32228226
- Timp4: ISO PMID:32228226
- Tjp3 (tight junction protein 3): ISO PMID:32228226
- Tk1 (thymidine kinase 1): ISO PMID:32228226
- Tk2: ISO PMID:32228226
- Tlr3: ISO PMID:33780352
- Tlr7: severity, ISO PMID:33650967
- Tlr8: ISO PMID:33780352
- Tlr9: ISO PMID:33780352
- Tmem106a: ISO PMID:32228226
- Tmem106b: ISO from CTD PMID:33686287
- Tmem107: ISO PMID:32377375
- Tmem121b: ISO PMID:32228226
- Tmem123: ISO PMID:32407669
- Tmem150b: ISO PMID:32228226
- Tmem182: ISO PMID:32228226
- Tmem38a: ISO PMID:32228226
- Tmem45a (transmembrane protein 45a): ISO PMID:32228226
- Tmem60: ISO PMID:32407669
- Tmigd3: ISO PMID:32228226
- Tmprss4 (transmembrane protease, serine 4): ISO from CTD PMID:32404436
- Tmt1a: ISO PMID:32228226
- Tmtc1: ISO PMID:32228226
- Tmtc2: ISO PMID:32228226
- Tmx1: ISO PMID:32407669
- Tnf: ISO from ClinVar PMID:12759288; ISO from CTD PMID:31986264; ISO PMID:32696007 | disease progression, ISO PMID:32345579 | severity, ISO PMID:31986264; ISO PMID:32365221; ISO PMID:32427582
- Tnfaip3: ISO PMID:32377375
- Tnfaip8l2: ISO PMID:32228226
- Tnfrsf13b: ISO from ClinVar PMID:16007086
- Tnfrsf13c: ISO PMID:32407669
- Tnfrsf17: ISO PMID:32228226
- Tnfrsf1a: ISO from ClinVar PMID:24033266
- Tnfsf10: ISO PMID:32228226; ISO PMID:32407669
- Tnfsf12 (tumor necrosis factor (ligand) superfamily, member 12): ISO PMID:32407669
- Tnfsf13b: ISO PMID:32407669
- Tnnt2: severity, ISO PMID:32297828
- Tnrc6c: ISO PMID:32228226
- Top2a: ISO PMID:32228226
- Topors: ISO PMID:32228226
- Tpi1: ISO PMID:32228226
- Tpm2: ISO PMID:32228226
- Tppp: ISO PMID:32228226
- Tpst1: ISO PMID:32228226
- Tpx2: ISO PMID:32228226
- Tra2b: ISO PMID:32377375
- Trbv30: ISO PMID:32228226
- Trdc: ISO PMID:32228226
- Trim7: ISO PMID:32228226
- Trim71: ISO PMID:32228226
- Trip13: ISO PMID:32228226
- Troap: ISO PMID:32228226
- Trpm2: ISO PMID:32228226
- Tsc22d3: ISO PMID:32377375
- Tshz2: ISO PMID:32228226
- Tspo: ISO PMID:32228226
- Tspoap1: ISO PMID:32228226
- Tspyl1: ISO PMID:32228226
- Ttk: ISO PMID:32228226
- Tubg1: ISO PMID:32228226
- Twf2: ISO PMID:32228226
- Txndc5: ISO PMID:32377375
- Txnip (thioredoxin interacting protein): ISO PMID:32377375
- Tyk2: ISO from CTD PMID:33307546
- Tyms: ISO PMID:32228226
- Uaca: ISO PMID:32228226
- Uap1l1: ISO PMID:32228226
- Ubc: ISO PMID:32377375
- Ube2c: ISO PMID:32228226
- Ube2j1: ISO PMID:32377375
- Ucp2: ISO PMID:32377375
- Ugcg: ISO from CTD PMID:33639165
- Unc13b: ISO PMID:32228226
- Upk3b: ISO PMID:32228226
- Vdac1: ISO PMID:32228226
- Vegfa: severity, ISO PMID:31986264
- Vim: ISO PMID:32377375
- Vps25: ISO PMID:32228226
- Vsig10l: ISO PMID:32228226
- Vsig4: ISO PMID:32228226
- Wasf1: ISO PMID:32228226
- Wdr74: ISO PMID:32377375
- Wfdc1: ISO PMID:32228226
- Xxylt1: ISO PMID:32228226
- Yes1: ISO PMID:32228226
- Ypel1: ISO PMID:32228226
- Ypel4: ISO PMID:32228226
- Ywhag: ISO PMID:32228226
- Zbtb20: ISO PMID:32228226
- Zbtb32 (zinc finger and BTB domain containing 32): ISO PMID:32228226
- Zbtb43: ISO PMID:32228226
- Zdhhc11: ISO PMID:32228226
- Zfp36: ISO PMID:32377375; ISO PMID:32407669
- Zfp365: ISO PMID:32228226
- Zfp366: ISO PMID:32228226
- Zfp36l1: ISO PMID:32377375
- Zfp36l2: ISO PMID:32377375
- Zfp574: ISO PMID:32228226
- Zfp683 (zinc finger protein 683): ISO PMID:32377375
- Zfp830: ISO PMID:32228226
- Zfp831: ISO PMID:32228226
- Zfpm1: ISO PMID:32228226
- Zfyve28: ISO PMID:32228226
- Zng1: ISO PMID:32228226
- Zp3r (zona pellucida 3 receptor): severity, ISO PMID:32747830
- Zwint: ISO PMID:32228226

Genes annotated directly: ISO from ClinVar (5):
Dsp, Fam13a, Tlr2, Tnfrsf1b, Tollip

Shown not to apply (3):
- Ace : no association, ISO PMID:32386188
- Gc : no association, ISO PMID:32770768
- Fut2 : no association, ISO PMID:36873632

Further genes annotated to more specific terms (7):
- Ticam1 (TIR domain containing adaptor molecule 1)
- Hbb-b1 (hemoglobin, beta adult major chain)
- Adam33 (a disintegrin and metallopeptidase domain 33)
- Mir320 (microRNA 320)
- Chrna5 (cholinergic receptor, nicotinic, alpha polypeptide 5)
- Vdr (vitamin D (1,25-dihydroxyvitamin D3) receptor)
- Tbk1 (TANK-binding kinase 1)

Disease: COVID-19
A Coronavirus infectious disease that is characterized by fever, cough and shortness of breath and that has material basis in Severe acute respiratory syndrome coronavirus 2 (SARS-CoV-2), a subtype of Betacoronavirus pandemicum.
Identifier: DOID:0080600
Synonyms: 2019-nCoV infection; 2019 Novel Coronavirus (2019-nCoV); COVID19; SARS-CoV-2 infection
Parent terms: is a Coronavirus infectious disease
Child terms with annotated genes: critical COVID-19 (2); severe COVID-19 (12); X-Linked immunodeficiency 74 (1)
